Organism: Mus musculus
Source: miEAA, NPInter mature

microRNAs (13):
- mmu-miR-762
- mmu-miR-302b-3p
- mmu-miR-694
- mmu-miR-493-3p
- mmu-miR-449b
- mmu-miR-669g
- mmu-miR-302a-3p
- mmu-miR-294-3p
- mmu-miR-291a-3p
- mmu-miR-295-3p
- mmu-miR-6240
- mmu-miR-302d-3p
- mmu-miR-34a-5p

microRNA set: Tgfbr1
